# CBR3-AS1 (CBR3 antisense RNA 1)

Organism: Homo sapiens
Source: LncTarD

Positively regulated targets (6):
- CCND1 (cyclin D1): Prostate cancer, cell proliferation(+);epithelial to mesenchymal transition(+);cell cycle(-); PMID 28212533
- SMAD3 (SMAD family member 3): Urinary bladder cancer, ceRNA(miR-136-5p), cancer progression(+);cell migration(+);cell invasion(+); PMID 33288752
- TJP1 (tight junction protein 1): Inflammatory bowel disease, intestinal epithelial barrier(+); PMID 28153728
- CDH2 (cadherin 2): Prostate cancer, cell proliferation(+);epithelial to mesenchymal transition(+);cell cycle(-); PMID 28212533
- AR (androgen receptor): Prostate cancer, ceRNA(miR-34c;miR-297), cancer progression(+);apoptosis process(-);cell proliferation(+); PMID 26808578, 22264502
- TGFB1 (transforming growth factor beta 1): Breast cancer, cell growth(-); Prostate cancer, cell proliferation(+);epithelial to mesenchymal transition(+);cell cycle(-); PMID 29626321, 28212533

Negatively regulated targets (2):
- PHGDH (phosphoglycerate dehydrogenase): Breast cancer, cell growth(-);cell proliferation(-);apoptosis process(+); PMID 29626321
- CDH1 (cadherin 1): Prostate cancer, cell proliferation(+);epithelial to mesenchymal transition(+);cell cycle(-); PMID 28212533
